Organism: Gallus gallus
Source: Gene Ontology annotations
Aspect: biological process
Evidence codes: IEA electronic annotation

Genes annotated directly (2):
- ANLN (anillin actin binding protein): involved in, IEA
- P2RX7 (purinergic receptor P2X 7): involved in, IEA

GO term: positive regulation of bleb assembly
Any process that activates or increases the frequency, rate or extent of bleb assembly.
Identifier: GO:1904172
Synonyms: positive regulation of cell blebbing; up regulation of bleb assembly; up regulation of cell blebbing; up-regulation of bleb assembly; up-regulation of cell blebbing; upregulation of bleb assembly
Parent terms: is a positive regulation of plasma membrane bounded cell projection assembly; is a regulation of bleb assembly
Regulates: positively regulates bleb assembly
